Compound: (S)-Trolox
Species: Homo sapiens
Database: Probes & Drugs

Targets (4):
- CYP3A4 (cytochrome P450 family 3 subfamily A member 4): biochemical pActivity 4.9
- CYP1A2 (cytochrome P450 family 1 subfamily A member 2): biochemical pActivity 4.7
- TSHR (thyroid stimulating hormone receptor): biochemical pActivity 4.8
- FBXO3 (F-box protein 3): biochemical pActivity 4.85
